# positive regulation of lipid biosynthetic process

Organism: Xenopus tropicalis
Source: Gene Ontology annotations
Aspect: biological process
Evidence codes: ISS sequence or structural similarity

Any process that activates or increases the frequency, rate or extent of the chemical reactions and pathways resulting in the formation of lipids.

Genes annotated directly (1):
- crebl2 (cAMP responsive element binding protein-like 2): acts upstream of or within, ISS

Further genes annotated to more specific terms (3):
- ctdnep1 (CTD nuclear envelope phosphatase 1)
- pla2g6 (phospholipase A2 group VI)
- cnep1r1 (CTD nuclear envelope phosphatase 1 regulatory subunit 1)

Identifier: GO:0046889
Synonyms: positive regulation of lipid anabolism; positive regulation of lipid biosynthesis; positive regulation of lipid formation; positive regulation of lipid synthesis; positive regulation of lipogenesis; up regulation of lipid biosynthetic process
Parent terms: is a positive regulation of biosynthetic process; is a positive regulation of lipid metabolic process; is a regulation of lipid biosynthetic process
Regulates: positively regulates lipid biosynthetic process
Child terms with annotated genes: positive regulation of triglyceride biosynthetic process (2); positive regulation of sphingolipid biosynthetic process (1)
